# tissue remodeling (GO:0048771)

Organism: Mus musculus
Source: miEAA, GO Annotations indirect mature

microRNAs (14):
- mmu-miR-324-3p
- mmu-miR-340-5p
- mmu-miR-692
- mmu-miR-24-3p
- mmu-miR-132-3p
- mmu-miR-30e-5p
- mmu-miR-195a-5p
- mmu-miR-204-5p
- mmu-miR-21a-5p
- mmu-let-7b-5p
- mmu-miR-297a-5p
- mmu-miR-320-3p
- mmu-miR-212-3p
- mmu-miR-181a-5p
